Endothelial cell, Peripheral blood
Homo sapiens, CellMarker 2.0

Cell Ontology: CL:0000115
Papers: Metformin improves circulating endothelial cells and endothelial progenitor cells in type 1 diabetes: MERIT study. Cardiovascular diabetology 2016 (PMID 27561827) | Estimation of immune cell content in tumour tissue using single-cell RNA-seq data. Nature communications 2017 (PMID 29230012) | CD8+CD103+ iTregs inhibit the progression of lupus nephritis by attenuating glomerular endothelial cell injury. Rheumatology (Oxford, England) 2019 (PMID 31329981) | The Role of Inflammation and Immune Activation on Circulating Endothelial Progenitor Cells in Chronic HIV Infection. Frontiers in immunology 2021 (PMID 34079548)
Tissue: Peripheral blood
Condition: normal

Marker genes (12):
- ENG (endoglin): experiment (PMID 34079548)
- SELE (selectin E): single-cell sequencing (PMID 29230012)
- VWF (von Willebrand factor): single-cell sequencing (PMID 29230012)
- PTPRC (protein tyrosine phosphatase receptor type C): reported as CD45; experiment (PMID 27561827)
- KDR (kinase insert domain receptor): reported as CD309; experiment (PMID 34079548)
- PECAM1 (platelet and endothelial cell adhesion molecule 1): reported as CD31; experiment (PMID 31329981, 34079548)
- CD274 (CD274 molecule): reported as PD-L1; experiment (PMID 34079548)
- CDH5 (cadherin 5): reported as CD144; experiment (PMID 27561827); single-cell sequencing (PMID 29230012)
- MCAM (melanoma cell adhesion molecule): reported as CD146; experiment (PMID 34079548)
- TEK (TEK receptor tyrosine kinase): experiment (PMID 34079548)
- CD34 (CD34 molecule): experiment (PMID 27561827)
- PROM1 (prominin 1): reported as CD133; experiment (PMID 27561827)
